Organism: Canis lupus familiaris
Source: Gene Ontology annotations
Aspect: molecular function
Further genes annotated only to more specific terms: 328
Evidence codes: IEA electronic annotation

Genes annotated directly (2):
- FBP1 (fructose-bisphosphatase 1): enables, IEA
- FBP2 (fructose-bisphosphatase 2): enables, IEA

GO term: phosphoric ester hydrolase activity
Catalysis of the reaction: RPO-R' + H2O = RPOOH + R'H. This reaction is the hydrolysis of any phosphoric ester bond, any ester formed from orthophosphoric acid, O=P(OH)3.
Identifier: GO:0042578
Parent terms: is a hydrolase activity, acting on ester bonds
Child terms with annotated genes: phosphoric diester hydrolase activity (81); phosphatase activity (246); triphosphoric monoester hydrolase activity (1); diphosphoric monoester hydrolase activity (1); phosphoric triester hydrolase activity (1)
